colorectal cancer
Homo sapiens, Harmonizome dataset PhosphoSitePlus Phosphosite-Disease Associations

A large intestine cancer that is located_in the colon and/or located_in the rectum. (Human Disease Ontology, DOID_9256)

Set type: disease
Association: protein-disease associations where mutation of phosphosite on protein is implicated in disease
Measurement: association by literature curation

Genes (9):
- PTK2 (protein tyrosine kinase 2)
- SRC (SRC proto-oncogene, non-receptor tyrosine kinase)
- PXN (paxillin)
- KRT8 (keratin 8)
- RORA (RAR related orphan receptor A)
- CTNNB1 (catenin beta 1)
- PPP2CA (protein phosphatase 2 catalytic subunit alpha)
- TNIK (TRAF2 and NCK interacting kinase)
- FOSL1 (FOS like 1, AP-1 transcription factor subunit)
